hippocampus (part 2 of 2)
Homo sapiens, Harmonizome dataset HPA Tissue Protein Expression Profiles

A curved elongated ridge that extends over the floor of the descending horn of each lateral ventricle of the brain and consists of gray matter covered on the ventricular surface with white matter; The hippocampus is a part of the temporal lobe, which has a well established role in learning, memory and emotion. (BRENDA Tissue and Enzyme Source Ontology, BTO_0000601)

Set type: tissue
Association: protein-tissue associations by differential expression of protein across tissues
Measurement: protein expression by immunohistochemistry

Low expression, continued:
PARP11, CARD6, PGBD3, ERCC6-PGBD3, LINC02902, RAB31, B4GALT1, ATP1A4, SNX1, ABCB5, SAMD3, TMEM222, ZBTB3, POMP, STX17, BRAT1, TMEM61, ZNF134, ABCB8, ATP6V1G1, ELK3, SMLR1, CEP20, PRR15L, FERMT1,
AADACL4, LRRC4C, GCN1, RRP8, ZNRF1, TIAM2, ILK, HPSE2, C1orf54, BPNT1, LOC102723452, TDRD1, IFI30, TSG101, PSMB9, GCH1, TTLL9, TSEN34, SGPP1, P4HA2, SLC25A30, SEPTIN9, ABCA7, PDLIM1, IL1R2,
ZBTB8B, ASB10, DMRTA1, MYO1C, ACAP1, KYAT3, INSR, SNAP47, AS3MT, DAP3, UFSP1, SERP2, SERP1, KCTD13, PROSER3, DYDC1, ZNF471, CRX, CD300A, LRIT2, ZSWIM7, EXOSC1, ZNF280D, HESX1, PTPN9,
KARS1, MICALL2, P2RY6, PLEK2, LIMK2, LINC01555, PTPRK, DNAAF6, PNLIPRP3, NR1H4, PRR5, ARRDC1-AS1, CYFIP2, ZNF266, MRPS26, RNF215, HTRA1, DHFR, ARLN, ST7-OT4, CIAPIN1, RSPH3, CCDC43, SRPRB, EIF2D,
PIERCE2, AFG2A, MSRB2, HYCC1, KAAG1, DYNC1LI1, MRPL15, RBBP8NL, ELF4, CDK18, ASTE1, MYSM1, ZSWIM8, SH3PXD2B, DSCC1, HJURP, FN3KRP, KCNJ15, TMEM109, LRRC56, HAUS3, ZFYVE16, RAPSN, IQCE, MCC,
EXD1, TRIR, TUFM, AIDA, ARFGEF3, TRIM42, SGSM2, ZNF71, DERL1, CYSLTR2, ZNF891, PIK3C2A, EXD3, CHCHD1, C16orf54, FOXQ1, DNAJC16, NAA40, EEF1AKMT1, ALG5, GTF3C1, GRAP, MINAR2, LOC100128398, KIFC1,
GNB5, DDX21, ETFBKMT, FASLG, DNAAF1, SNAP23, SPAG7, INPP5A, OCSTAMP, DPP7, SLC17A3, TBX5, IZUMO2, APPL2, P2RY10, NOL10, KPNA7, PKIB, ZNF839, LOC100653057, TMEM121, SRBD1, SSTR2, TMEM88, CARD19,
C1orf185, SPAST, DDIAS, TRIP4, SPATA12, THUMPD1, LST1, IGF2BP2, PNPLA4, IFT54, IFIT1, ATP9B, PEX3, LRP5, DPPA5, DKK2, IFT22, GRAMD4, KLRG2, CCIN, LOC102725513, SUDS3, MAGEE2, RET, ELOVL6,
UTS2B, UBR3, VWA8, NUDT9, CCDC18, C1orf52, UCK1, ROPN1, CAGE1, TEAD3, TMEM252, TRIM22, PPP1R12C, IL36RN, IL2, TIMM10B, PGS1, BCAS4, CDC123, LIG3, RIIAD1, SKIL, TIMM13, TMTC1, ANGPT4,
ANAPC2, TMC8, KLK10, ZNF668, PMS1, ZNF366, PPP6R3, DNAAF10, GHDC, ZNF548, RTN4IP1, CXXC1, PGBD2, CTBS, FETUB, RIMS1, LRBA, TRARG1, IQGAP1, TRIM69, PUS7L, TUSC1, CIB2, DMP1, HAT1,
TTC38, NAF1, HOXC10, PARM1, LSM8, AGRP, KCTD19, CES2, NGLY1, DEFB133, PTPN18, PEX11A, LDHD, DUSP23, FAF1, KCNJ10, RPS6KA1, CERT1, PTK6, SLC9A6, ORAI2, GARIN4, SLC35E2A, SRCAP, CEP170,
CIAO2A, NUBPL, OCRL, ZNF791, DYM, RBFA, PKD1L1, IWS1, PPEF2, ANKRD50, TESC, DZIP1L, CASP16P, LOC101928623, POC1A, PRCC, AHDC1, LOC102724204, DUSP22, PDCD1LG2, PIK3CA, FAM182B, EEF1AKMT3, ADGRF3, DUT,
RNFT1, ADGRG4, ZBTB26, CLSTN3, TIGD1, IFT38, MC4R, KCTD9, SENP7, KCNK6, CDHR1, KLF5, MEF2A, ARHGAP17, AK8, GREM2, RNMT, TMEM164, NABP2, DDI2, EXOC4, SAXO2, DSG2, CCDC57, RHEBL1,
CPNE3, CHLSN, ZNF768, SHMT1, DSPP, DTHD1, ANKUB1, MVP, PLCH1, PAK4, NPIPB15, TRAF3IP2, DGKH, KRTAP19-4, SEC16B, CPAMD8, SLC46A3, CCDC102B, IRAK4, TCL1B, EGFL7, TCF3, LAP3, ATP8B2, N4BP2L1,
ELL2, LFNG, C12orf76, METTL5, OSER1, XPA, DNAH7, PSMB2, ADAMTS7, ZC3H10, POLD2, PROKR1, PRRC2C, MEPCE, SDR9C7, DECR1, ABCA12, RTL3, TRIP11, JAKMIP2, UBL7, UTP25, TOM1, KIAA0825, ADGRF1,
NOSTRIN, EFCAB3, SLC12A8, MAS1L, ERAL1, CNRIP1, ROBO3, GNG5, PPP2R5E, CHIC2, CHIC1, RASSF8, GJA9, CHAF1A, FAAP100, ANAPC1, MEPE, TRMT10C, OXSR1, RNF125, RUNDC1, FBH1, SERAC1, FMC1, PKNOX2,
CD276, SDS, RRP36, NFKBIB, FNDC5, ZCCHC10, RTN4R, EPS15L1, CABP1, TSSC4, RLN3, CDH3, ID3, SLCO4A1, DHTKD1, KRTAP22-2, CCDC174, SLIT2, DDX59, NAPEPLD, KRABD2, RGPD1, CCDC88B, CCDC117, THAP11,
HDHD3, DDX39B, ZNF516, MYCBP, TRAPPC6B, FZD4, ATP2C2, GPN1, ECI1, NPIPB11, LGR5, FDFT1, MCF2, ICA1, ISM1, MYRF, NPIPB8, RHPN1, FILIP1L, IRF2BP2, GPR174, SCGB1D2, TIMP4, MYOM3, FAM228A,
SLFN5, LOC113230, C12orf75, XPNPEP3, KDM2A, PHC3, RGL3, SIX4, VCPKMT, COPE, TMEM44, GPR160, ZNF436-AS1, CCNB3, TBR1, RPUSD4, RUFY4, TTLL6, CLRN2, OTUD6A, DDX42, TMED8, CEP70, PLGRKT, UNC93B1,
CWF19L2, NUSAP1, NDUFAF6, TFDP1, KIF3B, GRIN2C, LINC01554, NUDT17, PANK4, HOXC11, GGA1, METTL1, TIMP2, SIN3A, ZSCAN9, FAM153A, FAM153B, RNASEH2B, PLEKHM1, CFDP1, METTL21A, LSMEM1, AKAP17A, SMARCA5, RNF214,
MAGEB4, CTDSP2, ZNF79, RUFY2, AGTPBP1, WFDC1, MLXIP, CIB3, PSMD12, PRKD3, TMEM18, F3, ECHS1, SLC11A1, PRPF40A, FRMD4B, FAM9B, VCF1, TM7SF3, MAPRE1, BCL7B, COX7C, RING1, INTS15, LOC102723788,
NR1D2, PCDHB4, TNRC6A, POU2F1, NCAM2, ITGB1, CDC73, TMEM87B, GAD2, PRKACA, TMEM52B, CHTF8, CEP290, IGSF9, TRMU, PLXND1, MFSD6L, MRPS18C, RNF150, TBC1D22B, WNT10A, HIPK1, PYROXD1, CLPX, OTUD3,
KIF9, IKZF4, NUDT1, NUMB, SF1, KLC3, IGBP1, NFYB, NLRX1, KIF17, PIR, MOCOS, OBSL1, PRPS1, RNF32, RSPO1, SYAP1, CATSPERT, MECR, LDHAL6A, DUSP16, ASH2L, TMEM176B, TP53AIP1, GCLM,
NBN, LIMA1, ZNF268, DNAJB14, FASTKD5, MAP1S, ETF1, MROH2A, GTF2A1, ATXN7, ELMOD2, ARMC7, C9orf40, BIK, ZNF7, NECTIN1, HSDL2-AS1, ZSWIM1, NBAS, OIT3, WASF2, ICA1L, MICAL2, SCD5, GTSF1,
KALRN, MICU2, SAPCD2, PACSIN3, EPHX4, TBC1D16, ITPRIPL1, DCLRE1A, PPM1A, ZSCAN23, SNAPIN, TCN1, PHF6, CLDN9, CLDN6, TAC1, THADA, TMEM116, ARHGAP33, EGR3, TLX3, CDK5RAP2, KDM1B, CSAD, RRAD,
GABPB1-IT1, GGN, CCDC73, MSANTD2, SPMIP7, EDAR, STARD4, GFRAL, ZNF462, ZNF277, CLIC1, MRM3, CEP44, ARMC9, AKAP13, CUTC, LITAF, HIP1, CSDE1, MMS19, DPM1, GRK2, GSPT2, CLTA, KY,
SECISBP2L, PRKCD, ZMYM5, MED26, PGLYRP2, RTP2, GAB4, ZBTB21, CCDC93, PRRG3, RNF5, POLA2, HLA-E, MCF2L, ALYREF, SNX2, RPL10L, MRPL4, KCNS2, SIDT1, MRPS15, NCK1, EIF4EBP1, ADORA3, NUDT22,
FOXN1, CD2AP, COMMD3, PIPOX, SNX18, OR51M1, ERMARD, PLA2G6, AADAT, DRC5, ZIK1, RBSN, TMPRSS3, FKBP8, ZNF581, METTL16, TNIP3, TENM3, RTL9, TRIM21, DBR1, ZNF34, TM2D2, YIPF4, PCDHB1,
B2M, KNSTRN, SLC9B2, FAM217A, NSUN6, NPIPB3, NPIPB4, ICE2, KLHL15, RIOX2, GPR62, ZNF345, MARCHF2, C8orf33, TAF1A, TLN2, NUDT14, FRMD6, COL25A1, WDR3, CCNG2, RFC5, ZNF397, KCNN3, EIF5B,
PPOX, SLC35F5, ROPN1B, C1QTNF12, FAM209A, PTCH2, RGPD5, RGPD3, RGPD4, PGK2, CARM1, C6orf62, NHERF1, MAX, CDH4, IGF1R, MPP7, TRNAU1AP, LMF2, HSD17B8, SKIC3, APOOL, FFAR3, ELOVL5, DIPK2B,
SUOX, RBM4B, SKA2, SAXO6, NMRK1, HACL1, ERN1, KANSL2, MTRES1, RNASE9, SSX7, SSX5, SSX3, SSX1, ADAM23, SLC35F4, CDC7, NME7, PTCD2, DYRK1A, CCDC59, ERRFI1, SLC60A2, SDHD, GPRIN1,
KDM1A, ZNF350, SLC66A1LP, SLC35A2, BHLHE23, KRTAP27-1, EIF4EBP2, WWOX, DENND1B, TTLL1, PRDM4, IFNLR1, MYOF, PRSS53, SPSB3, KCNRG, ABLIM1, APOBEC3C, ABHD11, MTFR1L, LLGL1, ARID3A, KLHL29, UBE4A, FAM120AOS,
RNF103, ZDHHC7, PKP3, CCDC82, PCDH17, CDH18, TRIML2, VAC14, CASP7, CDKAL1, WSCD2, HJV, IL5RA, IKBIP, GIN1, SMN1, MAGED2, SCAF11, EIF3G, CACNA1H, OR1S1, OR1S2, IQSEC2, MRPS24, SLC10A7,
IRF2BP1, CCDC171, CES4A, OGFOD3, KIAA0319L, CIMAP3, COQ3, IGSF11, SCNM1, SH3RF2, CWC15, OR5A2, MYG1, DNAI4, TMEM247, IGF2, IQSEC1, IFT80, THSD7B, TPGS2, RANBP2, BCL2L11, PABIR3, PRR25, CLMN,
ADAMTS9, KIAA1671, MX2, PPP1R14D, TOP3A, JAZF1, RAB14, SLC30A6, HCFC1R1, SFXN2, PRKRIP1, LHFPL4, STRADA, IRF7, ARFGAP1, RAD23A, MYOM2, WDFY1, ARFRP1, EMC1, PDIA5, SUPV3L1, TASOR2, SKA3, COPS7B,
PDCL2, UBXN1, TRAF6, YJU2B, ATP1A1, TLN1, TUBB1, ZBTB39, WDR90, ZNF619, KRT9, CAMK1G, GBF1, NFRKB, IQUB, SNAPC4, PVRIG, CEP55, SLC39A3, JMJD4, USP28, MAGT1, TUSC3, NDFIP2, EXT1,
CCDC15, CDC25B, EPHX2, SH3BP4, DCUN1D2, LTBP4, LOXL2, TNS3, MRPS2, U2AF1, TMEM156, SACK1B, LINC01558, TMEM248, PEX26, TMPO, ZNF391, DERL2, CHAMP1, NBEAL1, STIP1, ASB15, MRS2, PCNA, LPCAT4,
FBXL20, C4orf36, SRFBP1, TFB2M, UBA1, OCEL1, DENND4B, RFX5, PBRM1, MYT1, RBBP6, AFF3, VAMP5, EIF1AX, EIF1AY, PRDX3, IPMK, NRIP3, ARID4B, OR13D1, PATL1, POLR1B, ENPP2, ERI1, PNRC2,
CRISPLD1, LRRN4CL, KLHDC8A, FAM186A, PSMB1, ELK4, PCDH8, FAM13C, AJM1, PMVK, PGAP6, OR4X2, KYNU, FBXO27, DHDDS, AGBL5, DMRT2, CAPN10, WDR64, KANSL1L, VRK2, BAK1, ANO2, TRAPPC6A, C15orf32,
IL1RAPL2, TTI1, RRAS2, C11orf24, AMT, TP53I3, MRPL44, ZNF358, GRP, NRSN2, CSMD3, PPP4R2, ZNF276, COQ9, MAML3, PELO, KAT7, CTCF, DIRAS3, CCN1, SLC36A1, DCAF5, CADM1, AIFM1, LRRC45,
WASF3, TNFSF15, COA7, MN1, TRDMT1, UBC, PUS3, NT5DC4, FHIP1A, ABCB7, NTN1, TBC1D13, TMEM138, FAM107B, SLC25A36, PIKFYVE, LRRC31, AIM2, SWT1, ZNF20, LOC102723702, TOMM6, TPRX1, CTXN2, SLC30A7,
MRPL53, SETD7, IL17RD, PDP2, SALL1, IL17RE, MYH9, VPS35, PYGO1, RECQL4, VSIG2, OPTC, GPC5, NMT2, TMPPE, CLK4, MARCHF8, DISC1, EXOC5, LZTS2, ALOXE3, SYT16, ZNF615, PRPSAP2, TMEM245,
TOX4, ZNF347, GASK1A, SHANK1, MTG1, PMPCA, HOXA1, BRD9, TMEM268, DCTPP1, PHLDA3, SCUBE2, FAM167A-AS1, ARMH3, CD300LD-AS1, SPATA20, INSRR, CLXN, RSBN1, MPPE1, ST3GAL1, SYNDIG1L, PDAP1, WDR5B, SELENOP,
WDR75, PDIA6, MFSD6, ALKBH8, ATAT1, PROKR2, SMG7, CEMP1, RAB32, BAALC, PADI3, SMAD4, AFG1L, CCRL2, SYF2, MCCD1, TBC1D4, ICMT, ZFY, RNF157, CCDC71, TMTC3, CDR2L, JPH3, TXNRD2,
CLRN1, TCF20, MRPS28, ZNF554, KCNJ2, CDC16, WRAP73, GSDMB, STK35, TXLNG, RAB17, SALL3, NPY1R, EIF3F, IQCJ, IL4I1, ABRAXAS2, LRRC27, ITPR3, NLRP10, NLRP5, ISLR, EFCAB12, C17orf75, UBASH3B,
AQP3, COA4, HEPN1, LOC81691, LINC03040, MPST, URB2, API5, PCDH12, OTOP2, TLE1, UBE3C, MRC2, GIMAP1, C7orf25, ARHGEF18, SLITRK6, TCOF1, CARD10, C6orf141, AHSA2P, CDH1, C11orf86, IRAK3, FAM174C,
ASCL3, MCCC2, SCRIB, CNN3, CNR2, HINT1, FOS, ALAS1, CMTM6, CDCP1, SH3GLB1, SAP30, C18orf63, COL24A1, CWH43, MUC1, THEM4, METTL24, TTLL2, WFIKKN2, EXOC3-AS1, LRRC28, SPMIP8, VANGL1, DCAF7,
ELMO2, KIF15, BCKDHB, GPR88, PPWD1, IL7R, HOMEZ, IDE, RABEPK, PDE8B, ZNF19, ADCY6, TES, MRPL13, IFIT3, OTP, IRF9, PPP1R11, SYNGR2, ZNF547, ZNF512B, CDAN1, VIPR1, CDIN1, PLCXD2,
LYSMD2, CCDC13, SIT1, TST, PROZ, CNTLN, C22orf23, SUPT6H, SPTBN1, CASS4, DBNL, GANAB, ZFYVE1, MRPL49, RIC8B, CYRIB, SLC16A1, ACOT12, STARD9, TRIM25, OMA1, DST, MTRF1L, COL5A3, NRDE2,
SERTAD4, SRRT, KLHDC4, PBDC1, CHORDC1, LOC102725415, METTL18, LNX2, CPNE8, SIRPB2, CENPH, PDCD5, ABHD14B, ZNF780A, ZNF780B, TSPAN6, DPY19L4, GJD2, MEIS3, UPK3B, PARVA, TTI2, KIAA1549L, C5orf24, CCL17,
LOXHD1, CYTIP, OTOR, PTRH1, SEMA6A, GPR152, PLCD3, CXorf38, NAGPA, PCTP, DSE, DNAJC13, RPGRIP1, GPR45, UFL1, UBE4B, SBDS, TBC1D9B, POM121, ZNF527, CYBC1, SMIM19, AP1AR, WDR25, OR5T1,
CNOT12, IFIH1, MAPK13, SPEG, CCDC157, DBT, RPS23, SYNC, FKTN, WFDC5, DUOXA2, MLF1, ZBTB24, C1orf174, TROAP, SS18, NSL1, ALG9, MTHFS, ITGB7, MATK, COMMD9, PAAF1, VPS53, ERP44,
NXPE3, DHX57, CLDN5, FGFBP2, HELQ, CDK12, TRUB1, TMEM232, SNX17, WDR87, AGPAT2, PDGFA, RNF145, CTBP2, SEC24B, CHADL, STAU2, EPHA10, KCMF1, CYP20A1, MRPL32, VEGFD, ST7, HNMT, FNDC11,
CELSR3, NAAA, ANXA2, CSF1R, H1-4, ATP6AP1L, RCBTB2, TRMO, FRK, CDKN2AIP, SCG2, PPCS, PRRG2, CALHM5, TAAR1, HLA-DPB1, UBE3B, ZNF750, MAP9, DEFB118, SP3, RORA, PCOLCE, CYCS, CORO7,
GNL3, PTPN20, ACOT8, LSM6, PPP1R10, G6PC1, SPART, CALHM1, INF2, TMEM177, ZNF467, XKRX, FAM167A, ATP1B1, SLC43A3, MAP3K11, HIVEP1, TMLHE, POTEJ, MAST1, MEGF6, CORO7-PAM16, KATNBL1, OR51T1, MIDEAS,
MMP25, CSRNP2, SNRPD1, GBGT1, BBS4, FREM2, SLURP1, ABITRAM, ABRACL, ATF5, TRAPPC8, MKS1, DPM2, GPN3, ATRNL1, SEC24D, MAN2A1, BACE2, DHX38, PSMB8, RB1CC1, DTNB, CEACAM19, NUFIP2, SSTR1,
TRIOBP, HMGB1, ABHD1, KCNA2, YOD1, USP4, MPV17L, ZUP1, CKAP2, RPL23A, NDUFS5, PHTF2, GPR142, WDR19, DCTN2, CMC4, B4GALT2, KLHL35, MED21, WHRN, TLR3, DPH2, LRRC69, PCDHGB3, FRYL,
SOS1, FBXL14, FAM217B, CCNI2, BNIP5, CBR4, IGSF1, TMEM168, GARIN5B, HSPA14, WDFY3, MINDY3, ALG2, PRODH2, EXTL1, CHMP4C, SPATA9, TWF1, CFAP107, EEF1D, NMS, TMEM132C, ITGA6, CMC2, PSMA3,
ACER2, G6PD, GAL3ST1, H1-5, SLIRP, DENND5B, SMO, LOC729173, TTC17, CISD1, ZNF75A, BCAR1, MRPL17, ATP6V1A, SEMA4C, LYPD6B, NSUN3, ABCC3, NLRP14, ACOT6, KIAA1217, GRAPL, RIPK1, SEPHS1, TNFSF4,
STMN4, PPP4C, TERB1, TUBA4A, SRPK3, TTLL3, MPRIP, CCDC160, AARS1, ASB6, SCTR, AP3B1, ANKRD26, CATIP, BZW2, MIEN1, IFT56, FIRRM, IFITM5, TRPT1, ZBTB10, SHC1, ATG101, KLHL8, GIPC2,
UPF3B, GFPT2, TEX35, GADD45GIP1, LOC100129603, JMJD1C, C8orf34, LRRC20, NAB2, TEX47, CLMP, ATE1, ULK3, ERAP2, CEACAM16, LRFN2, IFT122, EIF3J, CATSPERB, RILP, EFR3A, SMIM12, GSTO2, ANKRD49, SCPEP1,
ESPNL, SHKBP1, MROH7, ASXL3, SRP68, SLC38A12, RAB28, RNF175, PIP5K1C, ADGRG3, ASB8, SNAI3, RABAC1, MEGF10, PXDNL, NELL1, ACSF3, ZNF286B, AKIRIN1, SEC31B, CASP4, PLXNB1, ZNF766, PTER, CRTAM,
CLCF1, IL33R, USP33, NXPE2, SCARA5, MRPS5, ARHGEF3, SMPD4, SH2D4B, VPS9D1, FBXO33, PACS1, SFRP5, JAML, NFYA, LRCH4, CACTIN, ZNF185, SH2D1B, HIC2, DEPTOR, NAGK, IRAK2, THEMIS2, POLR3K,
MOGAT3, EIF4B, KSR2, LRRC37B, ACBD4, IQCB1, BPIFB3, REX1BD, NMRAL1, VWC2, ARHGEF35, ACOX2, C7, IQCC, DEFB114, GALT, MED20, DNAJA2, CCDC144A, C3orf52, FAT3, TKT, ILDR2, VIP, PGLYRP4,
RIMS4, FAM161B, ZNF44, TRAPPC3, ZCCHC9, CTNNB1, ATAD2, LDLRAD2, SLC22A7, LOC100507855, SPG11, MEGF11, SLC45A4, OTULIN, COX4I1, TNFRSF14, BCL9L, MGC34800, HPGD, MYO1B, GOLGA1, FTO, AAR2, FGF10, CIART,
SLC30A1, MYNN, USP51, GTF2H3, ROCK1, BOD1, BOD1L2, DGUOK, FCMR, TENT4A, CMTM1, ZC3H14, NXF5, ETAA1, DIAPH3, ARHGAP32, HCCS, EIF3E, SULF1, ATMIN, COQ5, PDXDC1, C1orf141, CHD1, SMPDL3B,
CFAP161, ABCC10, SLC52A1, SLC38A4, RNF7, RAPGEF5, ZXDB, ZXDA, WDR24, NOX5, UCHL5, TSEN15, ATXN7L2, BCAM, PRPF6, YARS2, ZNF30, NAT8, CFL2, ZRSR2, MRPL28, MCUB, KIF14, CDC42BPG, ZSWIM6,
NBEAL2, QTGAL, SUPT5H, IFI44L, CGN, FZD6, NUTF2, SYT14, CLINT1, SLCO5A1, ZCCHC2, SMCO3, ENO1, PKIA, HSBP1L1, ENOSF1, NAXD, CSTF3, ZNF90, EPAS1, PRIMPOL, GPRC5C, PIWIL3, SOX7, ILDR1,
ZFHX2, BAG5, KCND2, SPTBN4, PICALM, SIGLEC8, TM6SF1, LILRA4, SUPT4H1, LOC100506127, TREX2, VTA1, ZNFX1, ALCAM, GLS2, MAF1, BMPER, CCDC85C, TBCEL, RASA2, ZNF217, ZBED8L, ZBED11, ARFIP2, NPIPA5,
NPIPA7, NPIPA1, NPIPA3, PICK1, VWCE, IFNGR2, POFUT3, EID2B, STK38, FUT6, FUT5, FUT3, GNA13, S100Z, ABCB6, AJUBA, UBE2M, MND1, LURAP1, GALNT12, CD47, RANGRF, WNT2, GOLGA7, GOLGA7B,
KRTAP23-1, RIC8A, ZNF565, PEAR1, MITD1, FGF9, LSM5, HILPDA, CDKN3, ACSM6, FAM114A2, GNAL, ACAP3, WNT8A, SECISBP2, EPHA6, SWAP70, POFUT1, P4HA3, STK24, SYTL1, GGT6, FBXO7, COG3, JUP,
SLC6A6, PPP6R1, VPS18, DEFB131A, NDUFC1, FOXRED2, MAB21L4, CLDN3, PLAU, PRR23E, PP2D1, ACAD8, MCRS1, NINL, PRM3, TSC22D4, GCC2, CCDC158, GYS1, CCDC28B, DTNBP1, TMEM237, NKAIN2, MIB1, PNPLA1,
PRR29, EMCN, POLR3H, EPN3, CLEC2D, SHISAL2A, UNC13A, ARHGAP44, FAM161A, HAX1, ZMYM4, PXMP4, ABRA, GALNT11, ARMC6, KLF9, CDC42EP2, BLVRB, ITPRID1, IFI44, RRN3, LDAF1, GDPD2, ARHGAP39, OR51E1,
DELE1, SETD5, PRDX4, HLA-B, KCNJ8, MCRIP1, RALB, SLC9B1, GJB2, OR6P1, IL4R, ACER1, RGS6, GEN1, GPC3, TARS1, STAB1, COPZ2, UBE2E1, UBE2E3, ZC3H6, PLPP6, SV2B, SUFU, LINS1,
HTR1F, PPP1R21, DEFB125, FLACC1, BOLA3, EIF2B3, ADH5, PAPOLB, USP37
